Organism: Aspergillus nidulans FGSC A4
Source: Gene Ontology annotations
Aspect: biological process
Evidence codes: IBA biological aspect of ancestor; IEA electronic annotation

Genes annotated directly (2):
- ANIA_00153 (putative MYB DNA binding protein (Tbf1)): involved in, IBA
- ANIA_01906 (putative transcription factor Rap1): involved in, IBA; IEA

Further genes annotated to more specific terms (6):
- ANIA_04797 (telomere repeat binding factor family protein)
- ANIA_10712 (H/ACA ribonucleoprotein complex subunit GAR1/NAF1)
- ANIA_03619 (MRX complex DNA-binding subunit)
- ANIA_03753 (telomerase reverse transcriptase)
- ANIA_07423 (replication factor A subunit protein RFA1)
- ANIA_08724 (WW domain binding protein 11)

GO term: telomere maintenance via telomere lengthening
Any process that contributes to the maintenance of proper telomeric length and structure by affecting and monitoring the activity of telomeric proteins and lengthening the telomeric DNA.
Identifier: GO:0010833
Parent terms: is a telomere maintenance
Child terms with annotated genes: telomere maintenance via telomerase (6)
